Cerebral ventriculomegaly
Homo sapiens, DisGeNET, curated associations

UMLS: C1531647
Class: Finding

Associated genes (7):
- CCDC88C (coiled-coil and HOOK domain protein 88C): score 0.60; CTD, ORPHANET; 2 papers
- CCND2 (cyclin D2): score 0.40; CTD; 1 papers
- SIN3A (SIN3 transcription regulator family member A): score 0.40; CTD; 1 papers
- HYDIN (HYDIN axonemal central pair apparatus protein): score 0.40; CTD; 2 papers
- CRPPA (CDP-L-ribitol pyrophosphorylase A): score 0.40; CTD; 1 papers
- THAS (thoracoabdominal syndrome): score 0.30; CTD; 1 papers
- IFT122 (intraflagellar transport 122): score 0.30; CTD; 1 papers
